positive regulation of MAP kinase activity
Homo sapiens, miEAA, miRPathDB GO Biological process mature

microRNAs (39):
hsa-let-7c-3p, hsa-miR-101-3p, hsa-miR-125a-5p, hsa-miR-125b-5p, hsa-miR-126-3p, hsa-miR-128-3p, hsa-miR-130a-3p, hsa-miR-132-3p, hsa-miR-140-5p, hsa-miR-145-5p, hsa-miR-146a-5p, hsa-miR-152-3p, hsa-miR-181a-5p, hsa-miR-185-5p, hsa-miR-195-5p, hsa-miR-199a-3p, hsa-miR-199a-5p, hsa-miR-19a-3p, hsa-miR-200b-3p, hsa-miR-200c-3p, hsa-miR-203a-3p, hsa-miR-205-5p, hsa-miR-206, hsa-miR-21-5p, hsa-miR-214-3p,
hsa-miR-29a-3p, hsa-miR-29b-3p, hsa-miR-34a-5p, hsa-miR-424-5p, hsa-miR-429, hsa-miR-451a, hsa-miR-4799-5p, hsa-miR-487b-3p, hsa-miR-497-5p, hsa-miR-503-5p, hsa-miR-7-1-3p, hsa-miR-892b, hsa-miR-9-3p, hsa-miR-96-5p
